Kinase: NPR1 (natriuretic peptide receptor 1)
Species: Homo sapiens
Database: KEA3, STRING.bind library
Content: physical partners from STRING

Interacting proteins (82):
- POLR3A (RNA polymerase III subunit A)
- ADCY4 (adenylate cyclase 4)
- PDE6A (phosphodiesterase 6A)
- PDE5A (phosphodiesterase 5A)
- PDE3A (phosphodiesterase 3A)
- POLR3E (RNA polymerase III subunit E)
- GUCY1A1 (guanylate cyclase 1 soluble subunit alpha 1)
- NME1-NME2 (NME1-NME2 readthrough)
- GUCY2C (guanylate cyclase 2C)
- ENTPD3 (ectonucleoside triphosphate diphosphohydrolase 3)
- POLR2I (RNA polymerase II subunit I)
- POLR2C (RNA polymerase II subunit C)
- POLR2J (RNA polymerase II subunit J)
- POLR3D (RNA polymerase III subunit D)
- POLR1D (RNA polymerase I and III subunit D)
- ENTPD1 (ectonucleoside triphosphate diphosphohydrolase 1)
- PDE3B (phosphodiesterase 3B)
- PDE6C (phosphodiesterase 6C)
- PDE11A (phosphodiesterase 11A)
- ADCY5 (adenylate cyclase 5)
- PDE10A (phosphodiesterase 10A)
- POLR3C (RNA polymerase III subunit C)
- PDE1B (phosphodiesterase 1B)
- POLR2K (RNA polymerase II, I and III subunit K)
- ADCY9 (adenylate cyclase 9)
- PDE6G (phosphodiesterase 6G)
- ADCY7 (adenylate cyclase 7)
- PDE9A (phosphodiesterase 9A)
- PKM (pyruvate kinase M1/2)
- AK9 (adenylate kinase 9)
- POLR3K (RNA polymerase III subunit K)
- PDE6B (phosphodiesterase 6B)
- GUCY2F (guanylate cyclase 2F, retinal)
- PKLR (pyruvate kinase L/R)
- NPR2 (natriuretic peptide receptor 2)
- ADCY8 (adenylate cyclase 8)
- NME4 (NME/NM23 nucleoside diphosphate kinase 4)
- NME2 (NME/NM23 nucleoside diphosphate kinase 2)
- GUCY1B1 (guanylate cyclase 1 soluble subunit beta 1)
- GUCY1A2 (guanylate cyclase 1 soluble subunit alpha 2)
- VEGFA (vascular endothelial growth factor A)
- POLR3G (RNA polymerase III subunit G)
- POLR2F (RNA polymerase II, I and III subunit F)
- NME1 (NME/NM23 nucleoside diphosphate kinase 1)
- POLR3H (RNA polymerase III subunit H)
- POLR1F (RNA polymerase I subunit F)
- NME7 (NME/NM23 family member 7)
- POLR1C (RNA polymerase I and III subunit C)
- PDE1C (phosphodiesterase 1C)
- PDE1A (phosphodiesterase 1A)
- POLR2J3 (RNA polymerase II subunit J3)
- NPPC (natriuretic peptide C)
- PDE6D (phosphodiesterase 6D)
- POLR2A (RNA polymerase II subunit A)
- POLR1A (RNA polymerase I subunit A)
- PDE4B (phosphodiesterase 4B)
- ENPP3 (ectonucleotide pyrophosphatase/phosphodiesterase 3)
- POLR1E (RNA polymerase I subunit E)
- POLR1B (RNA polymerase I subunit B)
- GUCY2D (guanylate cyclase 2D, retinal)
- POLR2G (RNA polymerase II subunit G)
- ADCY2 (adenylate cyclase 2)
- ADCY1 (adenylate cyclase 1)
- POLR2H (RNA polymerase II, I and III subunit H)
- ENTPD8 (ectonucleoside triphosphate diphosphohydrolase 8)
- ADCY6 (adenylate cyclase 6)
- POLR2D (RNA polymerase II subunit D)
- POLR2E (RNA polymerase II, I and III subunit E)
- NME6 (NME/NM23 nucleoside diphosphate kinase 6)
- POLR2B (RNA polymerase II subunit B)
- PDE2A (phosphodiesterase 2A)
- POLR2L (RNA polymerase II, I and III subunit L)
- POLR1H (RNA polymerase I subunit H)
- POLR3B (RNA polymerase III subunit B)
- ADCY3 (adenylate cyclase 3)
- POLR3F (RNA polymerase III subunit F)
- A1BG-AS1 (A1BG antisense RNA 1)
- NME3 (NME/NM23 nucleoside diphosphate kinase 3)
- PDE6H (phosphodiesterase 6H)
- POLR3GL (RNA polymerase III subunit GL)
- NPPA (natriuretic peptide A)
- ENPP1 (ectonucleotide pyrophosphatase/phosphodiesterase 1)
